Organism: Homo sapiens
Source: Gene Ontology annotations
Aspect: biological process
Evidence codes: IDA direct assay

Genes annotated directly (1):
- POT1 (protection of telomeres 1): involved in, IDA PMID:16043710

GO term: positive regulation of DNA strand elongation
Any process that increases the rate, frequency or extent of DNA strand elongation. DNA strand elongation is the DNA metabolic process in which an existing DNA strand is extended by activities including the addition of nucleotides to the 3' end of the strand.
Identifier: GO:0060383
Parent terms: is a positive regulation of DNA metabolic process; is a regulation of DNA strand elongation
Regulates: positively regulates DNA strand elongation
